GO term: E-box binding
Species: Mus musculus
Database: Gene Ontology annotations
Description: Binding to an E-box, a DNA motif with the consensus sequence CANNTG that is found in the promoters of a wide array of genes expressed in neurons, muscle and other tissues.
Identifier: GO:0070888
Synonyms: E-box promoter binding
Parent terms: is a RNA polymerase II cis-regulatory region sequence-specific DNA binding
Aspect: molecular function
Evidence codes: IBA biological aspect of ancestor; IDA direct assay; IEA electronic annotation; IMP mutant phenotype; IPI physical interaction; ISO sequence orthology; ISS sequence or structural similarity; TAS traceable author statement

Genes annotated directly (42):
- Ahr (aryl-hydrocarbon receptor): enables, IDA PMID:20106950
- Atoh8 (atonal bHLH transcription factor 8): enables, ISS; IBA; IEA; ISO
- Bhlhe40 (basic helix-loop-helix family, member e40): enables, IDA PMID:12397359; IDA PMID:15147242; IDA (has input SO:0001158) PMID:17487425; IDA PMID:30012868; 2 more
- Bhlhe41 (basic helix-loop-helix family, member e41): enables, IDA PMID:12397359; IDA PMID:12657651; IDA PMID:15147242; IDA (has input SO:0001158) PMID:17487425; 2 more
- Bmal1 (basic helix-loop-helix ARNT like 1): enables, IDA PMID:19605937; IDA PMID:20106950; IDA PMID:24736997; ISO
- Bmal2 (basic helix-loop-helix ARNT like 2): enables, IDA PMID:19605937; IEA; ISO
- Ciart (circadian associated repressor of transcription): enables, IDA PMID:24736997
- Clock (clock circadian regulator): enables, IDA PMID:12738229; IDA PMID:19605937; IDA PMID:20106950; IDA PMID:20430893; 4 more
- Cry1 (cryptochrome circadian regulator 1): enables, IDA PMID:19129230; IDA PMID:21768648; IDA PMID:23133559; IDA PMID:24385426
- Figla (folliculogenesis specific basic helix-loop-helix): contributes to, IEA; ISO
- Gata3 (GATA binding protein 3): enables, ISS; IEA; ISO
- Hand2 (heart and neural crest derivatives expressed 2): contributes to, IDA PMID:11812799 | enables, IDA PMID:20144608; IEA; ISO
- Hdac1 (histone deacetylase 1): enables, IDA PMID:24736997
- Hes1 (hes family bHLH transcription factor 1): enables, IDA PMID:10851137; IBA; ISO; IEA
- Hif1a (hypoxia inducible factor 1, alpha subunit): enables, IMP PMID:24011070
- Mitf (melanogenesis associated transcription factor): enables, IDA PMID:23207919; IEA; ISO
- Mybbp1a (MYB binding protein (P160) 1a): enables, IPI with Clock, Cry1 PMID:19129230
- Myc (Myc proto-oncogene, bHLH transcription factor): enables, ISS; ISO
- Myod1 (myogenic differentiation 1): enables, IDA PMID:10652346; IDA PMID:15706034; ISO
- Myog (myogenin): enables, IDA PMID:15706034; IDA PMID:19783823; IDA PMID:22847234
- Neurod1 (neurogenic differentiation 1): enables, IDA PMID:14697366; IBA; IEA; ISO
- Neurod2 (neurogenic differentiation 2): enables, IDA PMID:14697366; IDA PMID:18214987; IBA
- Neurog1 (neurogenin 1): enables, IDA PMID:14697366; IBA; IEA; ISO
- Neurog2 (neurogenin 2): enables, IDA PMID:14697366; IBA
- Nr1d1 (nuclear receptor subfamily 1, group D, member 1): enables, IDA PMID:18565334
- Pparg (peroxisome proliferator activated receptor gamma): enables, IDA PMID:19041764
- Prmt5 (protein arginine N-methyltransferase 5): enables, IDA PMID:23133559
- Ptf1a (pancreas specific transcription factor, 1a): enables, IDA PMID:22232429
- Scx (scleraxis scleraxis bHLH transcription factor): contributes to, IDA PMID:19828133; ISO | enables, IDA PMID:20059955; IDA PMID:7743923; ISO
- Spz1 (spermatogenic leucine zipper 1): enables, IDA PMID:30541061
- Tal1 (T cell acute lymphocytic leukemia 1): enables, IDA (occurs in erythroid lineage cell; has input Klf1) PMID:18550854; IEA; ISO
- Tcf12 (transcription factor 12): enables, IDA PMID:18214987; IEA
- Tcf15 (transcription factor 15): enables, IDA PMID:15226298
- Tcf21 (transcription factor 21): enables, IDA PMID:15919722; IPI with Tcf21 (has input Ckm) PMID:9545521
- Tcf3 (transcription factor 3): contributes to, IDA PMID:11812799; ISO | enables, IDA PMID:15226298; IDA PMID:18214987; IDA PMID:30541061; IPI with Tcf21 (has input Ckm) PMID:9545521; 2 more
- Tcf4 (transcription factor 4): enables, IDA PMID:18214987; IDA PMID:8978694; IEA
- Tfap4 (transcription factor AP4): enables, ISO
- Tfe3 (transcription factor E3): enables, IDA PMID:20713358
- Twist1 (twist basic helix-loop-helix transcription factor 1): enables, TAS PMID:11001584; IDA PMID:16502419; IDA PMID:20804746; IMP PMID:24011070; 2 more
- Usf1 (upstream transcription factor 1): enables, IMP (part of glucose mediated signaling pathway; part of positive regulation of transcription by RNA polymerase II) PMID:9890958; IEA; ISO
- Usf2 (upstream transcription factor 2): enables, IMP (part of glucose mediated signaling pathway; part of positive regulation of transcription by RNA polymerase II) PMID:9890958; ISO; IEA
- Zeb1 (zinc finger E-box binding homeobox 1): enables, IDA PMID:20346398; IDA PMID:20713358

Genes annotated directly: enables, IBA (11):
Atoh7, Neurod6, Atoh1, Olig3, Bhlha15, Olig2, Neurog3, Bhlhe22, Neurod4, Olig1, Bhlhe23

Genes annotated directly: enables, IEA; ISO (7):
- Per1 (period circadian clock 1)
- Snai2 (snail family zinc finger 2)
- Max (Max protein)
- Snai1 (snail family zinc finger 1)
- Srebf2 (sterol regulatory element binding factor 2)
- Ascl2 (achaete-scute family bHLH transcription factor 2)
- Ascl1 (achaete-scute family bHLH transcription factor 1)

Complexes and other annotated entities (1):
- CLOCK-BMAL1 transcription complex: enables, IPI PMID:22653727
